# GSK1379713A

Organism: Homo sapiens
Source: Probes & Drugs

Targets (6):
- CDK6 (cyclin dependent kinase 6): inhibitor; biochemical pActivity 5.68
- HSP90B1 (heat shock protein 90 beta family member 1): inhibitor; biochemical pActivity 7.06
- MAP2K1 (mitogen-activated protein kinase kinase 1): inhibitor; biochemical pActivity 5.65
- MAP2K2 (mitogen-activated protein kinase kinase 2): inhibitor; biochemical pActivity 5.84
- NNT (nicotinamide nucleotide transhydrogenase): inhibitor; biochemical pActivity 5.85
- NQO1 (NAD(P)H quinone dehydrogenase 1): inhibitor; biochemical pActivity 5.78
